absent internal female genitalia
Mus musculus, Mouse Genome Informatics, Mammalian Phenotype annotations of single-gene genotypes

absence of the internal feminine genital organs, including the ovaries, uterine tubes, uterus, uterine cervix, and vagina

Identifier: MP:0009210
Synonyms: absent internal female genital organs; absent internal female genitals; absent organa genitalia feminina interna
Parent terms: is a abnormal internal female genitalia morphology

Genes whose perturbation gives this phenotype (1):
- Emx2 (empty spiracles homeobox 2): Emx2<tm1Sia>/Emx2<tm1Sia> PMID:9165114
